Relations of Saccharomyces cerevisiae ECI1 in curated interaction databases, through Pathway Commons

ECI1 interacts with CCR4 (BioGRID) [PMID 29158339]; NAB2 (BioGRID) [PMID 19840948]; PEX5 (BioGRID) [PMID 11302517]; SSA1 (IntAct) [PMID 19536198].